# QKI

Organism: Homo sapiens
Source: miEAA, NPInter mature

microRNAs (380):
hsa-miR-1-3p, hsa-miR-100-5p, hsa-miR-101-3p, hsa-miR-103a-2-5p, hsa-miR-105-3p, hsa-miR-106a-3p, hsa-miR-106b-3p, hsa-miR-107, hsa-miR-1183, hsa-miR-1206, hsa-miR-1207-3p, hsa-miR-1208, hsa-miR-122-3p, hsa-miR-1226-3p, hsa-miR-1227-3p, hsa-miR-1231, hsa-miR-124-3p, hsa-miR-1244, hsa-miR-1246, hsa-miR-1252-5p, hsa-miR-1257, hsa-miR-125a-3p, hsa-miR-125b-1-3p, hsa-miR-126-3p, hsa-miR-1262,
hsa-miR-1264, hsa-miR-1269a, hsa-miR-127-3p, hsa-miR-1270, hsa-miR-1271-5p, hsa-miR-1276, hsa-miR-1283, hsa-miR-1284, hsa-miR-1286, hsa-miR-1287-5p, hsa-miR-1290, hsa-miR-1291, hsa-miR-1305, hsa-miR-130a-3p, hsa-miR-130b-3p, hsa-miR-132-3p, hsa-miR-1321, hsa-miR-1323, hsa-miR-1324, hsa-miR-133a-3p, hsa-miR-133b, hsa-miR-135a-5p, hsa-miR-135b-3p, hsa-miR-137-3p, hsa-miR-138-2-3p,
hsa-miR-140-3p, hsa-miR-141-3p, hsa-miR-142-3p, hsa-miR-143-3p, hsa-miR-144-3p, hsa-miR-145-3p, hsa-miR-146a-3p, hsa-miR-148a-3p, hsa-miR-148b-3p, hsa-miR-150-3p, hsa-miR-151a-3p, hsa-miR-152-3p, hsa-miR-153-3p, hsa-miR-1537-3p, hsa-miR-154-3p, hsa-miR-155-3p, hsa-miR-15a-3p, hsa-miR-15b-3p, hsa-miR-16-1-3p, hsa-miR-16-2-3p, hsa-miR-17-3p, hsa-miR-181a-3p, hsa-miR-181b-5p, hsa-miR-181c-3p, hsa-miR-181d-5p,
hsa-miR-182-3p, hsa-miR-183-3p, hsa-miR-186-3p, hsa-miR-18a-3p, hsa-miR-18b-3p, hsa-miR-1910-5p, hsa-miR-192-3p, hsa-miR-194-5p, hsa-miR-195-3p, hsa-miR-196a-3p, hsa-miR-196b-3p, hsa-miR-198, hsa-miR-199a-3p, hsa-miR-199b-3p, hsa-miR-19a-3p, hsa-miR-19b-1-5p, hsa-miR-200a-3p, hsa-miR-200b-3p, hsa-miR-200c-3p, hsa-miR-203a-3p, hsa-miR-205-3p, hsa-miR-2052, hsa-miR-2053, hsa-miR-2054, hsa-miR-206,
hsa-miR-208a-3p, hsa-miR-208b-3p, hsa-miR-20a-3p, hsa-miR-20b-3p, hsa-miR-2115-3p, hsa-miR-2116-3p, hsa-miR-212-3p, hsa-miR-214-3p, hsa-miR-216b-5p, hsa-miR-217-5p, hsa-miR-219a-1-3p, hsa-miR-22-3p, hsa-miR-224-3p, hsa-miR-2278, hsa-miR-2355-5p, hsa-miR-23a-3p, hsa-miR-23b-3p, hsa-miR-23c, hsa-miR-25-3p, hsa-miR-26a-2-3p, hsa-miR-26b-3p, hsa-miR-27a-3p, hsa-miR-27b-3p, hsa-miR-28-3p, hsa-miR-2861,
hsa-miR-298, hsa-miR-299-3p, hsa-miR-29a-3p, hsa-miR-29b-2-5p, hsa-miR-29c-3p, hsa-miR-300, hsa-miR-301a-3p, hsa-miR-301b-3p, hsa-miR-302a-3p, hsa-miR-302b-3p, hsa-miR-302c-3p, hsa-miR-302f, hsa-miR-3065-3p, hsa-miR-30a-3p, hsa-miR-30b-3p, hsa-miR-30c-1-3p, hsa-miR-30c-2-3p, hsa-miR-30d-3p, hsa-miR-30e-3p, hsa-miR-31-3p, hsa-miR-3116, hsa-miR-3119, hsa-miR-3120-3p, hsa-miR-3121-3p, hsa-miR-3123,
hsa-miR-3129-5p, hsa-miR-3133, hsa-miR-3136-5p, hsa-miR-3138, hsa-miR-3139, hsa-miR-3142, hsa-miR-3143, hsa-miR-3145-3p, hsa-miR-3148, hsa-miR-3153, hsa-miR-3160-3p, hsa-miR-3161, hsa-miR-3163, hsa-miR-3166, hsa-miR-3167, hsa-miR-3170, hsa-miR-3174, hsa-miR-3190-5p, hsa-miR-3191-3p, hsa-miR-32-3p, hsa-miR-3202, hsa-miR-320a-3p, hsa-miR-320b, hsa-miR-320c, hsa-miR-320d,
hsa-miR-323a-3p, hsa-miR-323b-3p, hsa-miR-330-3p, hsa-miR-331-3p, hsa-miR-335-3p, hsa-miR-338-3p, hsa-miR-33a-3p, hsa-miR-33b-3p, hsa-miR-340-3p, hsa-miR-342-3p, hsa-miR-34a-3p, hsa-miR-34b-3p, hsa-miR-363-3p, hsa-miR-3666, hsa-miR-367-3p, hsa-miR-369-3p, hsa-miR-370-3p, hsa-miR-373-3p, hsa-miR-374a-3p, hsa-miR-374b-3p, hsa-miR-375-3p, hsa-miR-376a-3p, hsa-miR-376a-5p, hsa-miR-376b-3p, hsa-miR-376c-3p,
hsa-miR-377-3p, hsa-miR-378c, hsa-miR-379-3p, hsa-miR-380-3p, hsa-miR-381-3p, hsa-miR-382-3p, hsa-miR-383-5p, hsa-miR-410-3p, hsa-miR-411-3p, hsa-miR-412-3p, hsa-miR-421, hsa-miR-424-3p, hsa-miR-425-5p, hsa-miR-4256, hsa-miR-4257, hsa-miR-4260, hsa-miR-4261, hsa-miR-4262, hsa-miR-4263, hsa-miR-4265, hsa-miR-4269, hsa-miR-4270, hsa-miR-4272, hsa-miR-4273, hsa-miR-4274,
hsa-miR-4275, hsa-miR-4276, hsa-miR-4279, hsa-miR-4280, hsa-miR-4287, hsa-miR-4288, hsa-miR-429, hsa-miR-4291, hsa-miR-4295, hsa-miR-4296, hsa-miR-4307, hsa-miR-4318, hsa-miR-4319, hsa-miR-4322, hsa-miR-4325, hsa-miR-4328, hsa-miR-4329, hsa-miR-433-3p, hsa-miR-4330, hsa-miR-449c-3p, hsa-miR-450b-3p, hsa-miR-452-3p, hsa-miR-454-3p, hsa-miR-4644, hsa-miR-466,
hsa-miR-483-3p, hsa-miR-485-3p, hsa-miR-487a-3p, hsa-miR-487b-3p, hsa-miR-493-3p, hsa-miR-493-5p, hsa-miR-494-3p, hsa-miR-495-3p, hsa-miR-497-3p, hsa-miR-499a-3p, hsa-miR-505-3p, hsa-miR-506-3p, hsa-miR-507, hsa-miR-509-3-5p, hsa-miR-509-3p, hsa-miR-511-5p, hsa-miR-512-3p, hsa-miR-513a-3p, hsa-miR-513b-5p, hsa-miR-513c-5p, hsa-miR-514b-3p, hsa-miR-515-3p, hsa-miR-517c-3p, hsa-miR-5195-3p, hsa-miR-519a-3p,
hsa-miR-519b-3p, hsa-miR-519c-3p, hsa-miR-519d-3p, hsa-miR-519e-3p, hsa-miR-520a-3p, hsa-miR-522-3p, hsa-miR-525-3p, hsa-miR-526b-3p, hsa-miR-532-3p, hsa-miR-539-5p, hsa-miR-542-3p, hsa-miR-543, hsa-miR-545-3p, hsa-miR-548b-3p, hsa-miR-548c-3p, hsa-miR-548d-3p, hsa-miR-548g-3p, hsa-miR-548k, hsa-miR-548l, hsa-miR-548m, hsa-miR-548n, hsa-miR-548o-3p, hsa-miR-548p, hsa-miR-548q, hsa-miR-548s,
hsa-miR-548t-5p, hsa-miR-548u, hsa-miR-548x-3p, hsa-miR-550a-3p, hsa-miR-551b-3p, hsa-miR-556-3p, hsa-miR-557, hsa-miR-5590-3p, hsa-miR-561-3p, hsa-miR-569, hsa-miR-570-3p, hsa-miR-571, hsa-miR-573, hsa-miR-576-3p, hsa-miR-577, hsa-miR-579-3p, hsa-miR-583, hsa-miR-586, hsa-miR-587, hsa-miR-590-3p, hsa-miR-591, hsa-miR-603, hsa-miR-606, hsa-miR-607, hsa-miR-613,
hsa-miR-614, hsa-miR-615-3p, hsa-miR-616-3p, hsa-miR-620, hsa-miR-622, hsa-miR-624-3p, hsa-miR-625-3p, hsa-miR-628-3p, hsa-miR-629-3p, hsa-miR-630, hsa-miR-632, hsa-miR-635, hsa-miR-637, hsa-miR-640, hsa-miR-641, hsa-miR-643, hsa-miR-645, hsa-miR-647, hsa-miR-649, hsa-miR-650, hsa-miR-651-5p, hsa-miR-652-3p, hsa-miR-655-3p, hsa-miR-656-3p, hsa-miR-657,
hsa-miR-664a-3p, hsa-miR-670-3p, hsa-miR-6835-3p, hsa-miR-6838-5p, hsa-miR-7-1-3p, hsa-miR-7-2-3p, hsa-miR-708-3p, hsa-miR-744-3p, hsa-miR-761, hsa-miR-765, hsa-miR-767-3p, hsa-miR-802, hsa-miR-875-3p, hsa-miR-876-3p, hsa-miR-885-3p, hsa-miR-888-3p, hsa-miR-891b, hsa-miR-892a, hsa-miR-9-3p, hsa-miR-92a-1-5p, hsa-miR-92a-2-5p, hsa-miR-92b-3p, hsa-miR-93-3p, hsa-miR-935, hsa-miR-940,
hsa-miR-942-5p, hsa-miR-943, hsa-miR-944, hsa-miR-96-3p, hsa-miR-98-5p
